Disease: T-cell adult acute lymphocytic leukemia
Species: Rattus norvegicus
Database: Alliance of Genome Resources disease annotations
Description: An adult acute lymphocytic leukemia occurring in adults and that has material basis in T cells.
Identifier: DOID:5602
Synonyms: acute adult T-cell leukemia-lymphoma; adult precursor T lymphoblastic leukemia
Parent terms: is a T-cell acute lymphoblastic leukemia; is a adult acute lymphocytic leukemia
Evidence codes: IEA electronic annotation

Associated genes (2):
- Zeb2 (zinc finger E-box binding homeobox 2): implicated via orthology, IEA based on Zeb2 (Mmu)
- Cntn2 (contactin 2): implicated via orthology, IEA based on Cntn2 (Mmu)
